hsa-miR-29a-3p
Homo sapiens, ENCORI (starBase), predicted sites supported by Argonaute CLIP-seq

Targets (1868):
SLC25A45, IQCJ-SCHIP1, GAN, MDM2, SPRYD3, ELOA, PMP22, NTN1, ATG14, GRPEL2, CLCN5, NDUFS6, MAGEB1, NDRG2, BCAT1, FAM135A, NSD2, NOVA1, VPS25, MRPL50, SMS, FAM177A1, TMTC3, PICALM, IGFBP2,
TTC33, APH1A, ID1, FBXW2, PPIB, PLXNA1, POFUT1, FAM13B, ZBTB41, NFAT5, CHRNB2, MRPL27, PAGR1, GALK1, CLEC2D, SLC2A3, SLC25A36, PCDHA5, SESN1, MARCKSL1, COL19A1, UTP14C, GFOD1, P3H2, FOXN3,
SNRK, SGK1, GPR107, IL1RAP, PCDHA9, ARRDC3, SMARCC1, SSR2, DKK3, CD93, ZFYVE26, MGAT4A, DHCR24, SV2B, DR1, PAFAH1B1, NCOA5, CD59, GXYLT1, PCDHGC4, STAT3, NECTIN2, SLC71A2, KCNV1, TNFRSF10B,
RAB11FIP1, PDPK1, JRK, CCNE1, DLG1, AGGF1, CRKL, TMEM132A, VPS37C, ANKRD13C, SH3PXD2B, NACC1, UBE2K, DCP2, CUX1, ERC1, SLC16A7, CBFA2T3, STEAP3, CTDSPL, DCLK1, MGRN1, RAPGEFL1, GXYLT2, RNF112,
TTYH3, SRC, PDGFRA, ANKRD13B, SH3BP2, ZNF507, MAP4K4, BICD1, BIRC5, FOXO3, DIP2C, KIF26B, RYR2, LPL, B3GALT6, PXYLP1, EPHA2, ST3GAL4, C2orf68, COL1A1, PSMF1, GREB1, GPCPD1, VPS13C, UNK,
TRIM37, BSG, SEPTIN11, PER1, REXO4, AICDA, TRAK2, TTC19, DDX5, BTBD10, LMNB1, NHLRC2, PCDHGC3, CRELD1, ESYT2, ADAM12, ZBTB43, SF3A2, TNFRSF1A, MTMR9, UBE2R2, SLC19A1, PLEKHA8, UNC13A, HPSE,
CFL2, DHTKD1, MYBBP1A, NEMP1, PIGG, FBRS, COL6A1, DENR, ZDHHC5, ERP44, TAX1BP3, JOSD1, MAFG, LOXL2, PCDHGB3, RIT1, GPSM2, KCNIP2, ANXA5, SHTN1, MMD, TIMM17A, KMT5C, FKBP4, FRMD4B,
TMEM63B, MAPRE2, ZNF469, SNX4, RABL6, EPB41L4B, PCDHGB2, DSP, PCDHGA3, NR3C1, SKI, MEAK7, RAB5A, HIC2, DUSP9, TMEM250, RBM25, KIF20A, ZIC5, NUBPL, COL6A3, YPEL2, NR2C2, HS3ST3B1, SLC1A2,
OXCT1, CORO1C, SEC11A, AHSG, LRRFIP1, ZHX3, ITM2A, SREBF2, ZHX1, ZKSCAN3, SERINC2, RBAK, EPAS1, HDIP1, HMGCS2, RTN3, ZNF532, SPON2, ILF3, PDS5B, F11R, RBM23, GSK3B, EPSTI1, CBX5,
NAV2, SH3GL3, TMPRSS3, DHRS13, DERPC, AGPAT3, DCAF12, CLN6, ZNF783, DSG2, ATP7B, SH3GLB1, SAMD4A, CEP97, SERPINB9, HS2ST1, GCSH, PCDHGA8, TMEM87A, STIM1, CCT2, WDR82, FAM76B, ASAP2, TBC1D12,
DENND6A, RPL22, RBFOX3, SPINT1, SOX5, MARVELD2, DIABLO, ANKRD27, PRKAR1A, TRIB3, RAB14, ARNT, HDAC10, ZBTB34, TIMP2, PTPN1, LDLRAP1, GPR37, RARG, GMFB, UBE3C, HOXD9, ASXL2, POLR2G, TLCD5,
TRAF3, LMBR1, AL135905.2, CDCA5, NISCH, CD58, MRS2, BCL11A, TRA2B, ABL2, MPZL3, CDC42, PCDHGC5, ATP6V1A, CADM2, TMEM127, PRKACA, ACBD3, AKAP13, DNAJC8, JMJD1C, SOX6, BAHD1, CTNND1, SEMA4C,
LYRM7, CREG1, GSR, EDEM1, FAM234B, SLC66A2, UBA3, PARG, CASZ1, NRP1, FHL3, IFFO2, SS18L1, SH3BP5L, ATP6V0E2, HAGHL, ZFP36, TRAF4, AGAP1, PPIC, ERBIN, PCDHA7, KDM5A, PTEN, ERLIN1,
REPS2, CREBRF, NCOA3, TMEM25, MRTFA, POLR2D, IL16, CAV2, NOTCH2, IFI30, KDM5B, SPDEF, STARD10, SLC4A7, HYCC2, DMKN, AC069544.1, KIAA0513, PDPN, MYL6, POGLUT2, GTPBP2, SLC30A3, ASPNAT, MAPK8,
PEDS1-UBE2V1, AC107871.1, RASSF8, MKNK2, DEDD, MAFB, TAF11, AC048338.2, HIF3A, RNPEPL1, CMYA5, ATP2A2, SNAP47, CCNYL1, TRIB2, KIF5A, CDC42BPA, GLRX5, CYFIP1, PRKCI, COL15A1, AFAP1, GPX1, AC025165.3, MIB1,
DOK4, EIF3J, POLR3H, UBE2H, SNX11, FAM234A, FAF2, RGS16, GLS, SLC26A11, WDFY1, BCAT2, MPEG1, DYRK2, PALM2AKAP2, CCSER1, GET1-SH3BGR, XPO5, UBAP1, PITPNA, MARK3, NAP1L3, SLC39A10, HAS3, LOX,
LRRC58, SARM1, CD2AP, PCDHA6, AP001931.2, ITGB1, USP34, ATG16L1, GAR1, NEDD9, PCDHGA6, NPC1, GARRE1, BAK1, SETDB1, PCDHA12, ALS2, EPHB4, SLC16A1, DCUN1D5, ST8SIA4, BCL9L, SPDL1, ATP6V0A2, KHNYN,
RBFOX2, CAMSAP2, DTX4, FASN, STMP1, PIAS4, ZNF787, PDCL, PSEN1, IFNGR2, RXRA, HBEGF, TBCCD1, ARFGAP1, CLPTM1L, SLC39A13, ZNF200, STAG2, ZNF28, PRICKLE2, SEPHS1, PSMD3, PCDHGB1, RBM26, SMURF1,
AHR, GDF15, SCHIP1, KMT5B, OLFM3, KLF11, CTDSP2, VTA1, NREP, ZNF639, PTGFRN, BACH2, BCL2L2, TRIAP1, WDR7, CPS1, OAS3, AHNAK, CCNF, MYBL2, FAM3C, ZRANB1, GLO1, BDKRB2, ARFGEF2,
MAL, SOX12, CHST3, GID8, PTBP3, PPM1D, CLDN1, MRE11, ACVR2B, TRPS1, ATP6V0B, BCL2L11, COL5A2, UAP1L1, FOXK1, PCDHGA7, SRSF10, JPT1, DAG1, OTUD3, GAB1, ELF2, IRF2, SGMS2, FREM2,
FRMD6, SMURF2, TTC14, PPP1R15B, CAPN7, NLRX1, SRPRB, PSMD7, AMMECR1, WDR18, POLR3D, CABLES1, GOPC, ZNF468, HENMT1, ATP2B4, HMGA2, DKK1, PCDHGB6, STX16, CD83, KDM6B, MAPRE3, DIP2B, NIN,
DDI2, AZIN1, CSRNP2, CDC42SE2, ZBTB7A, PCDHGA2, DICER1, KIF1B, COL3A1, B4GALT1, ARL5B, HRK, PCDHGB5, RIMKLB, CYCS, KLHL18, MGAT5, ACTR10, PIGO, RHOT1, COMMD5, PEDS1, SEMA6B, MSL1, CCDC186,
COL6A2, MRTFB, GNAI3, USB1, TRIM14, LMBR1L, PRDM1, ATAD2B, EZR, NAA40, TET2, SETD2, SIPA1L2, RAB12, OTUD1, GSKIP, DVL3, LPIN2, RAPH1, KDM7A, L1CAM, MOB1A, WASF3, TGFBR3, SCAP,
ATOSA, PRMT6, GOLGA7, FLOT2, ELK3, HDAC7, HELZ, PAPOLG, EPB41L2, GTF3C5, VGLL4, FAM168B, S100A1, PRRC2C, PRMT2, LSM11, ZNF701, CASP3, PDXK, PDIK1L, MMP2, SERINC3, IGF1, ACVR2A, TEAD1,
PNPLA8, FAM241A, HLF, ZNF134, CCSAP, RAB30, ADSL, BRWD3, UBE2G1, STX3, UBE2V1, ENPP2, FBXO45, AK4, ST6GAL1, ARK2N, NSL1, GTF2E1, IQSEC2, SPTBN1, SFXN5, KCTD20, S100A16, VPS37B, TCAF1,
ZKSCAN1, CEMIP, MCL1, WASF1, BRINP1, FGD4, ADAMTS9, PER3, PTGIS, PPP3CA, TTN, DDX3X, EIF4H, RTL8A, ARHGAP32, KREMEN2, GRAMD2B, SDE2, USP28, AL591806.2, LYPLA1, CNOT6, BIRC2, MRPS25, GGCT,
MAPK10, TOP1, ATP2B1, PPP1R3B, ATP11B, PPP1CB, KRT80, OSBP, LDLRAD3, LAMTOR3, FBXO41, SPECC1L, ATM, E2F1, ARFRP1, MGLL, PRDX6, GRSF1, P3H4, RNF138, SCAI, KLHDC10, PTPRJ, MPZL1, PROSER1,
CDC25A, INO80D, SLFN5, ALG10, FMNL3, SWAP70, AGO1, BACE1, SLC26A1, SCAF11, SLC25A29, EDARADD, STK38, NXF1, LAMC1, SNRPD3, SH3PXD2A, ISLR, OAS2, SLC5A3, MMP15, TSPAN4, CHMP6, WNT7B, HMBOX1,
ERCC2, PCDHA3, AC048338.1, SLC1A5, TRMT2B, SNTB2, MEF2D, SAPCD2, ALG11, ABI2, SULT4A1, NR2C2AP, CDC42EP4, POU2F1, SESTD1, MAPK1IP1L, DNMT3A, PCDHAC2, KIDINS220, ARHGAP31, EPN2, CCDC6, SCML1, MTURN, EPC1,
DPH2, ZBTB7B, LARP4B, PGAP1, SPTY2D1, MBTD1, EIF2S2, CDK5RAP1, PIK3R1, MORF4L2, CREB5, CHKB, AC018809.3, HNRNPF, SYT7, ELOVL4, DNM3, DPYSL2, TUBB2B, NUCB1, SYT13, ELOVL5, DDX6, ZBTB6, MIDEAS,
EHMT1, CLK2, ZNF771, CRCP, AMMECR1L, GNG12, SCARB2, CYB561A3, KCTD5, ABCB8, PTTG1IP, ZMYM3, TSPAN9, TEAD2, POM121, ABHD5, ELAVL1, PSME4, SLC26A6, PCDHA10, ARHGEF17, CENPV, CA2, MCM10, CCDC138,
ADPRS, RFX7, CDC42SE1, WIZ, DCP1A, RO60, TMEM65, MYADM, ARPP21, CYREN, PLCG1, KMT5A, VPS16, SERBP1, RAP2C, AC004687.2, FSAF1, METAP2, IMPDH1, PPP1CC, KDM5C, RNF122, ANKRD28, ATG9A, MAT2A,
LEPROTL1, YBX3, HMGB1, GLI2, PCDHGB4, ID3, CD99L2, SLC37A1, TUBB2A, CCDC97, UBE2D4, TMEM141, MORF4L1, KLHL8, URM1, HBP1, MAPK12, DTX2, MIER3, SLC7A5, IGF2BP1, NKRF, DUSP2, NRBP1, SEC14L1,
TMF1, TSC1, NIBAN2, GMEB1, ZBED10P, TSPAN14, SLC44A1, TRIM16, TRAF1, FRS2, PATZ1, FAAP100, STMN3, PTPA, AEN, CNNM3, SLC30A7, ELK1, POM121C, NTRK2, REV3L, STK38L, SLC7A2, HAT1, TMOD3,
BRD3, PIK3R3, ADAM19, SPTAN1, DUS2, CALM3, CHTF8, DOT1L, SNCA, PPP1R16B, PCDHGA9, TPX2, TMEM179B, MATCAP1, GAS2L3, ZNF518B, ZNF81, RALA, PIAS2, LUC7L3, PDP2, TET3, MRPL32, UBE2M, MFAP3,
COL1A2, BLOC1S4, CALML4, DPP8, FZD5, SEC31A, TXNRD1, PCDHGA4, EXTL3, GNAI2, LAMA2, CIC, IL18R1, ING5, PDLIM7, NPM3, SET, GRIP1, MKRN1, ZFP36L1, ONECUT2, COL8A1, AGFG1, SIAH2, EEIG1,
ZNF189, MCMBP, CELSR3, POLDIP2, PLD3, SOWAHC, RALGPS2, ITPKB, ISL1, PCDHA1, BCL2L13, CNIH1, KDM2A, RAI14, EMP1, HDAC4, BKGD, RPS24, PHACTR4, HID1, XBP1, GJB1, RPS6KA3, CHMP4B, TLCD3B,
POU4F1, ZDHHC17, MTX3, ADARB1, TRIM25, SMC1A, UBA5, CAMK2G, SFXN1, ATG7, CANX, RIOK3, CMPK1, LRATD2, NKIRAS2, LRRC8A, C1orf52, FGFR2, LUZP1, CSPG4, FNDC3B, AFF4, MSANTD3-TMEFF1, POLE3, ABCE1,
PEX19, WDR41, FER, KDM4B, CHURC1, CSGALNACT2, TARBP2, METTL21A, SLC7A6, CAPRIN2, TRIO, IP6K1, NYNRIN, MAK16, DEPDC1B, BLTP3A, ZYG11B, SIDT2, KBTBD2, RTL10, SLC38A7, DPYSL5, RRAS2, MTMR4, CCN1,
SPTLC2, MAPRE1, C12orf76, KIF1A, PTX3, ZFP91, TBL2, SYNCRIP, R3HDM4, LASP1, HINT3, FBXO34, RNF166, FEZ2, SPRTN, MATCAP2, RPS15A, MYCN, ARMC8, PHC3, DDX21, PYGB, PCDHGA10, ZNF362, DUSP22,
FSTL1, BRD4, STX1B, MSANTD4, DLG3, TET1, KPNA4, POLI, DSC2, TICRR, SLC27A4, EMSY, WDR26, FAM168A, PLAU, TASOR, KHSRP, WBP1L, LHFPL2, RNF144A, ZBTB5, PDGFB, FGFR3, GTPBP1, MPST,
P2RY4, KCTD15, PAQR4, PPARD, IGF2, KLHL42, RAD1, PPT1, ADAM9, COL5A3, TM4SF18, SYNPO, AREL1, MFAP2, HDGF, CPXM2, ATXN1, SH3GL1, MPHOSPH6, FANCD2, ADCY9, BICD2, DEF8, UBE2V2, ACVR1B,
MLLT11, C5orf15, TACC1, MLXIP, PCDHA2, TGIF2, PLCD3, HNRNPUL2, EIF2S1, APP, THRA, UBE2Q1, ARHGAP1, PCDHA13, CNOT8, CYBRD1, ZNF714, SUPT5H, MKLN1, NUP188, BBC3, VANGL1, SETD5, CDKN1A, GNB4,
FERMT2, COPS5, PURG, PPIF, JUP, UCK1, CCNJ, WNT10B, FEM1B, RICTOR, WAPL, ZNF717, CDS2, NDN, IREB2, BMP1, RPA1, MBD3, FOSL1, ARF3, CASP7, INSIG1, NUFIP2, EFTUD2, LTBR,
ZNF664, WASF2, NFATC3, FADS2, CD276, MAVS, RYBP, USP31, MTFR1, SACS, PPP1R13B, KPNB1, PDGFA, P2RY1, AMOT, COPS7B, DYM, AMPD3, TIAM1, ARRDC4, MFSD1, SERTAD4, MRPL37, PTPRH, CELF2,
RTL6, BTG2, YWHAE, AC007192.1, EFNA5, AR, NAPB, DNAJC5, USP9X, TNFSF9, HMGCR, SHPRH, CD81, CCSER2, ZMYM2, VEGFA, MICAL3, AFAP1L1, ADAMTS12, SLC29A2, IGFBP5, HMGCS1, PRPF40A, DCTN5, MAP6D1,
ANKRD50, LIMA1, YY1, GTF3C1, NRAS, GNL3L, ENAH, EFEMP1, SLC39A9, FYTTD1, GCNT2, PPP2CA, IRF2BP2, SFXN3, PCGF5, SLC6A14, KIF5B, DHX37, CDK16, TMED9, HTATIP2, PAQR9, BTBD7, OBSL1, AP000356.5,
EFNB1, PHLDB2, CHSY1, PIGS, SCAMP5, EIF2AK2, KIFC2, PCDHGB7, P2RX5-TAX1BP3, SIKE1, NSD1, BSDC1, SOCS7, CNOT1, ATF7, TMEM94, ULK1, RGS1, RNF217, DDX56, RYK, RBM15B, SUN1, MTARC1, N4BP3,
CNR1, ENTPD7, RNF43, RAB3GAP1, NANP, NID1, PDHX, RUSC1, ADIPOR2, PCGF3, ERN1, BROX, XXYLT1, CDKN1B, ZNF346, WDFY3, PHACTR2, PLEKHF2, SBK1, PIKFYVE, ARF5, RERE, SPRY4, CALU, RPS27A,
COL13A1, SEPTIN8, ITPRIP, ATG13, TMC7, CCDC117, PANK3, KNOP1, UQCR11, GABRB2, ZFTRAF1, TMEFF1, TIMM13, FZD6, MTG1, TENT5C, GPI, SNAP91, TMX3, COX7A2L, PSAT1, C11orf87, MAPK1, MCCC2, NENF,
GDAP1, AC068946.2, TPM1, COL5A1, TDG, TMEM256-PLSCR3, VCL, GPX7, SUN2, CTSD, XPC, LATS1, FSCN1, CDKN2A, WWTR1, ZNF618, MIEF2, POT1, SEC24D, RND3, LRRC36, WDR75, PIP5K1C, KLHL24, SPNS1,
PCDHGA1, ARHGAP20, NCKAP5, ITGA5, ULBP2, KLHDC3, FRAT2, LGALS8, BLMH, KIAA1191, NCKAP5L, NHSL3, SP1, KIF1C, IMP3, SGTA, KCNAB1, MFN2, GATAD2B, POC1B-GALNT4, UBTD2, NNMT, ATAD3A, KCNJ10, GET1,
LIFR, CENPX, PXDC1, TNRC18, SUB1, CTNNBIP1, KLHL9, SPIN4, SPPL2B, MUL1, ZNF365, PTAR1, STARD7, MAU2, USP42, SLC44A2, SNX8, GJA1, RPL13, PREX1, LAMP1, YOD1, TRIP13, NDST1, NFKBIE,
ZNF280D, UNC13B, NIPSNAP3A, SERP1, RMDN3, VAMP2, COL11A1, MED28, GPATCH2, HEXA, EPHB3, SNIP1, PCDHA11, PLPPR2, ADGRL1, CDCP1, SASH1, GMEB2, AJUBA, MMP16, CAND1, PTP4A1, E2F7, PDRG1, YRDC,
GALNT4, TCF4, PLEKHA5, ZNF776, MTSS2, POLDIP3, STARD3, IL10RB, SCYL2, CMTM3, CXCL10, NFIB, PI15, PCDHAC1, ARIH2, GSTA4, DYNLT1, LYSMD1, PPP1R14C, TNKS2, SMPD4, NLGN2, MTHFR, STX1A, FBXW7,
DAB2, MAP3K9, CBX3, PALLD, MEGF10, SREBF1, VASH1, CLDN4, STC2, SLC6A6, MANEAL, RAB6B, CCNA2, TP53INP1, C6orf89, COL4A1, FLCN, TNFAIP1, PPTC7, ZMIZ1, CAVIN1, PPP3R1, PALD1, TFAP2C, E2F2,
COL4A5, NFKBID, DIO2, SEC23A, UBTD1, WWP1, KDELR2, AAR2, VCPKMT, ANKRD52, FANCC, WDR37, EDEM3, TBC1D14, C1QTNF6, NAV1, GPSM1, FBXO28, CCDC88A, GNAI1, STK4, OTULIN, ZBTB10, LAMP2, PLSCR3,
NUAK1, TNFAIP3, JADE1, RAB27A, ZBTB47, SYPL2, ABLIM1, CGGBP1, HNRNPA2B1, COL4A2, PURA, PLAG1, DCUN1D4, AKT3, MGAT4B, ANP32E, SIAH1, PCOLCE, TBC1D10B, RNF40, HAS2, AP3M2, OSTC, RNASEL, PRRC1,
RGMB, GDA, PLA2G3, SLC35E1, MEX3B, RMND5A, WAC, ATXN7L3, CLASP1, RLF, DLD, ZNF697, ZNF609, GNL2, ZNF512B, SUSD6, SH3GLB2, NAPA, RDX, SRGAP2, TBCEL, TMEM121B, PDK4, FEM1A, FKBP14,
ABI1, SENP5, ADAP1, MSX1, TUBA1A, CUTC, DISP2, ARID2, GLUD1, CDCA4, SFPQ, COL2A1, CTC1, LRRC59, YME1L1, TXN2, SPTSSA, MTPN, EMC10, UQCC4, CBL, TBC1D24, KIAA1549, NCOA4, AK2,
FYCO1, CCNT2, FBN1, S100A14, BPNT2, SSH2, ADCY1, VPS13A, NDRG4, DGKD, CBX6, RFLNB, USP37, ARL4C, REST, NIPA1, PAK6, NUP160, PPIA, ATP1B1, H2BC8, GRN, MYO5A, NADK2, C1orf198,
ABHD18, NFIC, FBXO7, MRFAP1, PCDHA4, ING3, LAMTOR1, QKI, KPNA1, CENPB, PLEKHJ1, PI4KA, TNRC6B, HRH1, TUB, SAMTOR, CAPRIN1, WSB2, MED8, PRKCB, ASPH, PCSK9, FAM107A, MAPK11, FOXP1,
CHMP7, ROR1, SELENOI, MTMR2, PCDHGA11, PHF21A, LNPEP, BET1L, ZNF791, LIMS1, ZCCHC24, SPPL3, RASA3, USP6NL, CAMK1D, STRN4, ATXN1L, ZNF320, NKTR, HNF4A, SCML2, EI24, SUPT4H1, CNTN1, SRPK2,
ERRFI1, NUCKS1, TMEM164, SLC16A14, SPATS2L, KDM5D, PCDHGA5, ATPAF1, SRSF11, PAQR3, STK25, FADD, UBALD2, ACBD5, ZCCHC17, AP1G1, FAM53B, AGPAT5, TMEM170B, PRKAB2, MEST, FAR1, CMTM4, SLC22A23, DNAJB11,
LDAF1, OTUD4, TIMM8B, JMY, ZFX, ATAD3B, RBM12, DNAJB12, ARPP19, NOL4L, ZCCHC14, SPATA6L, CDK6, UHRF2, SMAD2, CBX2, WDR5, LPP, NID2, SHROOM2, KLF3, LRRC7, FBXL20, RTL8C, RIC1,
TOR2A, RNF19A, ARSB, RAB11A, RAPGEF1, MAZ, SGTB, NAV3, KCTD10, GTF3C4, CCND2, DENND5B, CEP76, MXD1, IPO9, PCF11, ISG20L2, CCDC93, EHD3, HNRNPH3, COL7A1, NFIA, RRM1, TADA2B, MAPKBP1,
RNF144B, TMEM178B, IL32, ASTE1, PTPRD, MAP2, JUN, GRWD1, HAPSTR1, C21orf91, SLC31A1, TANC1, NMI, IPO8, MIDN, SLC2A14, CD151, FAM222B, WARS1, RIC3, SUDS3, SPIN1, CCNG2, BICRA, PXDN,
ANXA2, CTDSPL2, MSH6, CPSF7, TTC38, TYSND1, CEP85L, ARL6IP4, ZNF207, UBAC2, ZNF398, L3MBTL2, RNF169, ZC3HAV1L, FADS1, PPP2R5C, SLC36A1, FAM167A, MACROH2A1, PRPF38A, RAB40C, AKT2, RAB11FIP2, SOX7, ADAMTS2,
JAZF1, AL022238.3, COMMD2, RAET1L, TFAM, NBEA, DDX3Y, ACER3, PCDHGA12, ZSCAN25, IDH3G, OPA1, UBE2J2, ETNK2, COL21A1, DIXDC1, CDC25B, EHD2, LEPROT, P3H1, ABCB6, EIF1AD, ANK3, PCDHA8, MGA,
EFNB2, PRKCE, ARHGAP5, SMG7, ALG10B, LPGAT1, SPARC, SEC23IP, TOR1AIP2, UBN1, PBRM1, CASP8, AKAP5, HPCAL4, MTCL2, CDC23, PAN2, TTL, NELFB, GLYR1, GALNT2, CNTN2, LRP6, ZBTB37, RCOR1,
TSFM, TTLL4, GET4, GMPPB, AC132217.2, KLHL28, THBS2, ATP13A3, UBAC1, BMAL1, CDC37L1, SNX27, ADNP2, ZNF761, RBFOX1, AC131160.1, GABPB1, HMG20A, CDC7, STRN3, SLC35B2, EZH2, GNG2, KSR2, NEXMIF,
TKT, TSC22D3, TIMCC, ZCCHC3, MARS1, NKAPD1, UBTF, ANGEL2, PLEKHA1, ANKFY1, ZNF644, KLF4, TMUB2, BRWD1, PHF20L1, ATP5MC1, ARPC5, FAM53C, ZNF282, ZNF652, TRAM2, SOCS3, ERCC6, BLCAP, DAAM1,
NUP42, GAS7, ST13, RORA, ASAP1, SERPINH1, ALG6, ZNF592, NCS1, PTPRG, SPEN, LUC7L, ELN, H2AZ2, THBS1, ARPC2, HSPG2, ABCC10, GALNT10, AMER1, HNRNPDL, MXI1, ZNF548, LSM14B, ZNF516,
SLC16A10, HOOK3, YTHDF1, ITPR3, SAXO6, NFIX, TRIM41, CHIC2, DBT, SPRY1, CPEB3, UNKL, TRIM44, TNRC6A, GINS2, JARID2, BMF, FBXO42, WNT5B, PRR14L, ATAD1, PLEKHA3, ENDOD1, TRAFD1, YY1AP1,
RBMXL1, DAB2IP, EPS15, ANKRD49, TYRO3, SLC25A37, PPP6C, IL24, SIX5, SNRNP200, KLF13, SLC25A13, FASTK, EXTL2, RUBCN, PTPN21, NPTX1, C5orf24
